GO term: axis elongation involved in somitogenesis
Species: Danio rerio
Database: Gene Ontology annotations
Description: The developmental growth that results in the elongation of the rostral-caudal axis that contributes to somitogenesis.
Identifier: GO:0090245
Parent terms: is a axis elongation; part of somitogenesis
Child terms with annotated genes: cell migration involved in somitogenic axis elongation (1)
Aspect: biological process
Evidence codes: IGI genetic interaction; IMP mutant phenotype

Genes annotated directly (2):
- bbs4 (Bardet-Biedl syndrome 4): acts upstream of or within, IGI with RefSeq:NM_001252678, ZFIN:ZDB-MRPHLNO-060208-1 PMID:22219648; IMP PMID:22219648
- sall1a (spalt-like transcription factor 1a): acts upstream of or within, IGI with ZFIN:ZDB-GENO-251014-2 PMID:40482694

Further genes annotated to more specific terms (1):
cdh2
